GO term: regulation of mesoderm development
Species: Rattus norvegicus
Database: Gene Ontology annotations
Description: Any process that modulates the frequency, rate or extent of mesoderm development.
Identifier: GO:2000380
Parent terms: is a regulation of developmental process
Regulates: regulates mesoderm development
Child terms with annotated genes: negative regulation of mesoderm development (4); positive regulation of mesoderm development (4)
Aspect: biological process
Evidence codes: ISO sequence orthology

Genes annotated directly (1):
- Pus7 (pseudouridine synthase 7): involved in, ISO

Further genes annotated to more specific terms (8):
Sall1 Etv2 Mir1 Cer1 Mir1a-1 Mixl1 Rps6ka6 Tp63
